ATG3 (Saccharomyces cerevisiae): relations recorded in curated interaction databases

ATG3 interacts with ATG12 (IntAct/BioGRID) [PMID 10688190, 14690591, 17986448]; ATG5 (BioGRID) [PMID 17986448]; ATG7 (IntAct/BioGRID) [PMID 10688190, 11139573, 11283351, 12965207, 17227760, 17986448 and 5 more]; CCR4 (BioGRID) [PMID 29158339]; CCT2 (IntAct) [PMID 19536198]; NAB2 (BioGRID) [PMID 19840948]; SSA1 (IntAct) [PMID 16429126, 19536198]; SSA2 (IntAct) [PMID 16429126, 19536198].